positive regulation of skeletal muscle tissue growth (GO:0048633)
Mus musculus, miEAA, GO Annotations indirect mature

microRNAs (38):
- mmu-miR-1187
- mmu-miR-1198-5p
- mmu-miR-1199-5p
- mmu-miR-122-5p
- mmu-miR-124-5p
- mmu-miR-125b-5p
- mmu-miR-141-3p
- mmu-miR-1929-5p
- mmu-miR-1958
- mmu-miR-200a-3p
- mmu-miR-24-3p
- mmu-miR-26a-5p
- mmu-miR-3473c
- mmu-miR-34a-3p
- mmu-miR-34a-5p
- mmu-miR-425-5p
- mmu-miR-448-3p
- mmu-miR-466a-5p
- mmu-miR-466d-5p
- mmu-miR-466e-5p
- mmu-miR-466h-5p
- mmu-miR-466i-5p
- mmu-miR-466j
- mmu-miR-466k
- mmu-miR-466l-5p
- mmu-miR-466m-5p
- mmu-miR-466n-5p
- mmu-miR-466p-5p
- mmu-miR-511-3p
- mmu-miR-615-5p
- mmu-miR-669i
- mmu-miR-669j
- mmu-miR-669m-5p
- mmu-miR-7a-5p
- mmu-miR-883a-3p
- mmu-miR-883a-5p
- mmu-miR-883b-3p
- mmu-miR-9-5p
